Organism: Homo sapiens
Source: GeneSigDB
Tissue: Viral
Study organism: Human
Platform: Affymetrix human genome U133 (HG-U133A and HG-133B)
Source paper: PMID 15870177, FigureS31

Genes (15):
BCL2, CCL22, CCND2, CCR7, CD44, CFLAR, EGR1, IL2RA, IL6, IRF4, LITAF, NCF2, NOP14, RNU7-45P, SLC2A5

Signature: Viral_Feuerhake05_31genes
Figure S3: Differential expression of NFkB target genes in ABC-like DLBCL vs. non-ABC- like DLBCL. The results of the permutation analysis are listed in the corresponding table below.
